Gene list: Inh L2-5 VIP SOX11 - Brain
Species: Homo sapiens
Database: Enrichr library HuBMAP ASCTplusB augmented 2022
Set type: marker genes of a cell type
Resource: https://hubmapconsortium.github.io/ccf-asct-reporter/

Genes (103):
KCTD16, PAK5, TMEM196, GRIN3A, AGBL4, RIMBP2, MPPED1, DOK6, ASIC2, MCF2, LRRTM1, SH3GL3, NRG3, SERTM1, CACNA1E, GPR149, GLT1D1, DCLK3, C4orf50, GRIN2B, CDH12, TAC1, CDH9, DLG2, RAB3C,
SLC4A10, COL25A1, TAFA2, KCNB2, LGI1, OLFM3, PDYN, GRM8, CTNNA2, DGKB, RFPL1, PHF24, ATRNL1, SYNDIG1L, METTL24, DRD1, TMEM232, GPRASP1, DACH2, ANO5, SYT16, GPR6, KALRN, GABRG2, JAKMIP1,
CNTNAP2, CAMK1G, ST8SIA3, GRM5, TCEAL2, GRM3, DPP10, GLRA3, PCSK2, GAD2, ADAMTSL1, GRM7, WIF1, RGS7BP, ANO3, PCDH11X, NSG2, SYT10, GABRB3, MC4R, LRRC7, CNTN5, THSD7B, SVOP, PTPN5,
PNMA5, OPRK1, HTR2C, PAK3, TAFA1, SNAP91, KCNC2, PEX5L, HMGCLL1, PCP4L1, PRMT8, CDH8, KCNA4, SCN3B, LL0XNC01-16G2.1, NPY5R, ZMAT4, PNMA3, CAMKV, HS6ST3, TECTA, DLGAP2, GABRA5, KHDRBS2, ATP8A1,
PPP4R4, DDX25, VSTM2A
